# ZNF573 (zinc finger protein 573)

Organism: Homo sapiens
Source: ChEA3 tissue library, muscle
Content: genes co-expressed with the factor in samples of this tissue

Co-expressed genes (300):
ANKAR, GPATCH2L, N4BP2L2, RALGAPA1, ZNF782, BRWD1, MED13, CEP350, VPS13C, ZNF808, ZNF780B, WDR7, KANSL1L, MYO9A, HOOK3, ZC3H6, SNX13, ZBTB20, VCPIP1, AKAP9, ADAM20, ZNF44, BRD10, PIAS2, ZNF790,
VPS13A, ROCK2, RP11-1023L17.1, LNPEP, ZNF417, ZNF543, BIRC6, ICE2, ZNF17, INO80D, ZNF407, TCP11L2, SUGT1, ELK4, CDKAL1, ZNF283, RICTOR, UBR2, EPC1, BAZ2B, ZFX, BCLAF3, SPG11, MLH3, SPPL2A,
TAS2R30, UBN2, TOGARAM1, IKZF2, ATG2B, DPH6, ASH1L, SLC60A2, ZBTB37, FNIP1, ZNF510, PTPN4, TTC21B, HYCC2, ZNF546, DMXL1, CCDC66, ZNF280D, PCM1, ATAD2B, PTPRQ, DMD, PKD2L2, PLEKHM3, ZNF264,
RP11-9J18.1, PHC3, APC, ERCC6L2, BLTP1, CHD9, TMEM14EP, CACUL1, TULP4, MGA, NHLRC2, ZNF776, CEP85L, RP11-176H8.1, HERC1, HECTD1, ZNF594, ZNF772, USP34, KLHL24, MLANA, USF3, RIF1, ANKRD12, CPLANE1,
VPS13D, FBXL4, ZNF236, LONP2, CEP192, MKLN1, USP15, TDRD3, CENPC, CRYBG3, AC096949.1, TTBK2, LCOR, PCMTD1, ELF2, ACOX1, TPRXL, DIAPH2, LRIG2, GAPVD1, MIGA1, PPP6R3, PURA, RC3H1, ZNF460,
KCNRG, ATP8A2P2, ARK2N, MTPAP, RP11-18B3.2, MDM4, ANKRD36, PGGT1B, ARIH1, HIPK3, UBE3A, ZNF721, TUT4, HELZ, RP11-454F8.2, SP4, SCAF8, MAP3K2, ZBED6, METTL25, PCDHGA8, CAMSAP2, SENP6, ZNF250, NBEAL1,
ZNF844, KMT2C, KRIT1, NAA25, ZNF644, VPS8, DOP1A, ZNF91, NOL9, FANCM, NEK10, RSU1P3, ARHGEF12, FBXW7, PEX1, ZNF680, ARFGEF1, RP11-213G2.3, SMAD4, SHPRH, ZNF548, DYRK1A, CTD-2540L5.9, RGS9, RTTN,
TRIP11, USP24, THADA, PUS10, MDN1, USP47, GIGYF2, MORC3, TAS2R64P, RORA, B3GALNT2, CPED1, PEX13, AC003989.4, GANC, JAK2, CCDC7, ZFP30, LNPK, APLF, POLK, FGD4, PARGP1, STX17, CARF,
ZNF33A, RRP8, TTN, ZNF233, KIF27, RP11-5N19.3, CTD-2026D20.3, ZBTB25, SMG1P5, TAF1, RAB11FIP1P1, PCDHGB8P, ZNF814, ZNF568, USP31, MBNL1, ZNF234, ANKRD36C, SRMP2, RP11-177N22.2, XRN1, ERBIN, GDAP2, HMBOX1, PYGO1,
PHB1P12, MAPKAPK5, ZNF791, UBR5, MTR, ZBTB44, BMS1P1, AC006994.1, UBR1, ZBTB35, RB1CC1, RNF169, LINS1, ZNF564, PRKAA2, ZNF441, ARHGAP10, RBM15, ZNF805, GPR18, ATF7IP, ABCA5, ZNF507, ABCC9, NFIA,
CLASP2, RP11-252A24.2, LIFR, SUZ12P1, SOX6, SLC25A16, PRELID1P3, ZC3H12C, ZNF587B, XIAP, PCNX1, ATP8A1, MKRN5P, SPAG9, ZNF141, BMP2KL, ZNF383, RBM12B, RP11-578F21.1, ZNF148, AGO3, DDX18P5, UHRF2P1, MED13L, SLCO5A1,
ZNF484, ZNF248, TSPYL6, HCFC2, NCOR1, SPATA31G1, FBXL20, MRPS30, TAS2R13, RAPGEF6, RP11-568K15.1, ZNF529, MBD5, KCNJ13, ANGEL2, SYNE1, ANO5, PCDHGB9P, RP11-17E4.1, ARL17B, ZNF674, TOR1AIP2, GAN, ZNF606, DLEU1
